Disease: Motor Skills Disorders
Species: Homo sapiens
Database: DisGeNET, all sources
UMLS: C0026613
Class: Mental or Behavioral Dysfunction

Score 0.3 or more (8):
- FGFR2 (fibroblast growth factor receptor 2)
- OGG1 (8-oxoguanine DNA glycosylase)
- PTEN (phosphatase and tensin homolog)
- AKAP5 (A-kinase anchoring protein 5)
- DISC1 (DISC1 scaffold protein)
- SHANK1 (SH3 and multiple ankyrin repeat domains 1)
- CLN6 (CLN6 transmembrane ER protein)
- CAMKMT (calmodulin-lysine N-methyltransferase)
